# cellular response to L-arginine (GO:1903577)

Organism: Mus musculus
Source: miEAA, GO Annotations indirect mature

microRNAs (11):
mmu-miR-183-5p mmu-miR-24-3p mmu-miR-298-5p mmu-miR-3065-5p mmu-miR-324-3p mmu-miR-329-3p mmu-miR-362-3p mmu-miR-5135 mmu-miR-665-3p mmu-miR-709 mmu-miR-7b-5p
